# congenital muscular dystrophy-dystroglycanopathy type A3

Organism: Mus musculus
Source: Alliance of Genome Resources disease annotations
Evidence codes: IEA electronic annotation

A congenital muscular dystrophy-dystroglycanopathy type A that has material basis in homozygous or compound heterozygous mutation in POMGNT1 on 1p34.1.

Associated genes (1):
- Pomgnt1 (protein O-linked mannose beta 1,2-N-acetylglucosaminyltransferase): implicated via orthology, IEA based on POMGNT1 (Hsa)

Identifier: DOID:0111236
Synonyms: congenital muscular dystrophy-dystroglycanopathy with brain and eye anomalies type A3; MDDGA3; muscular dystrophy-dystroglycanopathy (congenital with brain and eye anomalies), type A, 3; Walker-Warburg syndrome or muscle-eye-brain disease, POMGNT1-related
Parent terms: is a congenital muscular dystrophy-dystroglycanopathy type A
